GO term: melanocortin receptor binding
Species: Gallus gallus
Database: Gene Ontology annotations
Description: Binding to a melanocortin receptor.
Identifier: GO:0031779
Parent terms: is a neuropeptide receptor binding
Child terms with annotated genes: type 3 melanocortin receptor binding (2); type 4 melanocortin receptor binding (2); type 1 melanocortin receptor binding (3)
Aspect: molecular function
Evidence codes: IBA biological aspect of ancestor; IEA electronic annotation

Genes annotated directly (1):
- ASIP (agouti signaling protein): enables, IBA; IEA

Further genes annotated to more specific terms (2):
AGRP, POMC
